# SUMO-specific endopeptidase activity

Organism: Danio rerio
Source: Gene Ontology annotations
Aspect: molecular function
Evidence codes: IBA biological aspect of ancestor

Catalysis of the hydrolysis of peptide bonds between an alpha-carboxyl group and an alpha-amino group within the small conjugating protein SUMO.

Genes annotated directly (3):
- senp6a (SUMO specific peptidase 6a): enables, IBA
- senp7b (SUMO specific peptidase 7b): enables, IBA
- si:dkey-100n23.3 (si:dkey-100n23.3): enables, IBA

Identifier: GO:0070139
Parent terms: is a ubiquitin-like protein-specific endopeptidase activity
